# response to temperature stimulus

Organism: Candida tropicalis MYA-3404
Source: Gene Ontology annotations
Aspect: biological process
Evidence codes: IEA electronic annotation

Any process that results in a change in state or activity of a cell or an organism (in terms of movement, secretion, enzyme production, gene expression, etc.) as a result of a temperature stimulus.

Genes annotated directly (1):
- MKC1 (mitogen-activated serine/threonine-protein kinase): acts upstream of or within, IEA

Further genes annotated to more specific terms (52):
- BCY1 (cAMP-dependent protein kinase regulatory subunit)
- BMH1 (14-3-3 family protein)
- CAS5 (Cas5p)
- CBK1 (serine/threonine protein kinase)
- CNB1 (calcineurin regulatory subunit B)
- CPH2 (Cph2p)
- CRZ2 (Crz2p)
- CSH3 (Csh3p)
- CTA8 (stress-responsive transcription factor)
- CTRG_01442 (uncharacterized protein)
- CTRG_04858 (uncharacterized protein)
- CTRG_05667 (uncharacterized protein)
- CWT1 (Cwt1p)
- CYR1 (adenylate cyclase)
- ESS1 (peptidylprolyl isomerase)
- GPA2 (guanine nucleotide-binding protein subunit alpha)
- GPR1 (Gpr1p)
- GSH2 (glutathione synthase)
- GZF3 (Gzf3p)
- HAP5 (Hap5p)
- HGT4 (glucose sensor)
- HMS1 (Hms1p)
- HOG1 (mitogen-activated protein kinase)
- HSP104 (chaperone ATPase)
- HSP21 (Hsp21p)
- HSP60 (chaperone ATPase)
- HSP70 (Hsp70 family chaperone)
- HSP90 (Hsp90 family chaperone)
- KEX2 (kexin)
- MDS3 (Mds3p)
- MNN9 (mannosyltransferase complex subunit)
- MSB2 (Msb2p)
- MYO2 (myosin 2)
- OCH1 (Och1p)
- PCL1 (Pcl1p)
- PHO81 (Pho81p)
- PIR1 (beta-1,3-glucan linked protein)
- PKC1 (protein kinase C)
- RAS1 (Ras family GTPase)
- RFX2 (Rfx2p)
- SIT4 (type 2A-related serine/threonine-protein phosphatase)
- SMT3 (SUMO family protein)
- SNF5 (Snf5p)
- SRV2 (adenylate cyclase-binding protein)
- SSK1 (mitogen-activated protein kinase kinase kinase)
- STP2 (Stp2p)
- TPS1 (alpha,alpha-trehalose-phosphate synthase (UDP-forming) TPS1)
- TPS2 (trehalose-phosphatase)
- TRR1 (thioredoxin-disulfide reductase)
- UBI4 (ubiquitin)
- YAF9 (Yaf9p)
- ZCF13 (Zcf13p)

Identifier: GO:0009266
Synonyms: response to thermal stimulus
Parent terms: is a response to abiotic stimulus
Child terms with annotated genes: response to heat (49); response to cold (3); cellular response to temperature stimulus (1)
